GATA zinc finger domain containing (GATAD)
Homo sapiens, HGNC gene groups

In molecular biology, GATA zinc fingers are zinc-containing domains found in a number of transcription factors (including erythroid-specific transcription factor and nitrogen regulatory proteins). Some members of this class of zinc fingers specifically bind the DNA sequence (A/T)GATA(A/G) in the regulatory regions of genes., giving rise to the name of the domain. In these domains, a single zinc ion is coordinated by 4 cysteine residues. NMR studies have shown the core of the Znf to comprise 2 irregular anti-parallel beta-sheets and an alpha-helix, followed by a long loop to the C-terminal end of the finger. The N-terminal part, which includes the helix, is similar in structure, but not sequence, to the N-terminal zinc module of the glucocorticoid receptor DNA-binding domain. The helix and the loop connecting the 2 beta-sheets interact with the major groove of the DNA, while the C-terminal tail wraps around into the minor groove. Interactions between the Znf and DNA are mainly hydrophobic, explaining the preponderance of thymines in the binding site; a large number of interactions with the phosphate backbone have also been observed. Two GATA zinc fingers are found in GATA-family transcription factors. However, there are several proteins that only contain a single copy of the domain.  It is also worth noting that many GATA-type Znfs (such as those found in the proteins GATAD2B and MTA1) have not been experimentally demonstrated to be DNA-binding domains. Furthermore, several GATA-type Znfs have been demonstrated to act as protein-recognition domains. For example, the N-terminal Znf of GATA1 binds specifically to a zinc finger from the transcriptional coregulator FOG1 (ZFPM1).

Identifier: HGNC group 82
Parent terms: subgroup of Zinc fingers

Members (15):
- GATA2 (GATA binding protein 2)
- MTA1 (metastasis associated 1)
- MTA2 (metastasis associated 1 family member 2)
- GATAD2B (GATA zinc finger domain containing 2B)
- GATA3 (GATA binding protein 3)
- GATA4 (GATA binding protein 4)
- MTA3 (metastasis associated 1 family member 3)
- TRPS1 (transcriptional repressor GATA binding 1)
- GATA6 (GATA binding protein 6)
- RERE (arginine-glutamic acid dipeptide repeats)
- GATAD2A (GATA zinc finger domain containing 2A)
- GATA5 (GATA binding protein 5)
- GATA1 (GATA binding protein 1)
- ZGLP1 (zinc finger GATA like protein 1)
- GATAD1 (GATA zinc finger domain containing 1)
